Organism: Homo sapiens
Source: GTRD 20.06 (part 11 of 13)
Method: at least one ChIP-seq meta-cluster of the factor in the promoter, -1000 to +100 bp from the transcription start site

Bound genes, continued:
PDIA4 PDIA5 PDIA6 PDIK1L PDILT PDK1 PDK2 PDK3 PDK4 PDLIM1 PDLIM2 PDLIM3 PDLIM4 PDLIM5 PDLIM7 PDP1 PDP2 PDPK1 PDPN PDPR PDPR2P PDRG1 PDS5A PDS5B PDSS1
PDSS2 PDX1 PDXDC1 PDXDC2P PDXDC2P-NPIPB14P PDXK PDXP PDXP-DT PDYN PDYN-AS1 PDZD11 PDZD2 PDZD4 PDZD7 PDZD8 PDZD9 PDZK1 PDZK1IP1 PDZPH1P PDZRN3 PDZRN4 PEA15 PEA15-AS1 PEAK1 PEAK3
PEAR1 PEBP1 PEBP4 PECAM1 PECR PEDS1 PEDS1-UBE2V1 PEF1 PEG10 PEG13 PEG3 PELATON PELI1 PELI2 PELI3 PELO PELO-AS1 PELP1 PELP1-DT PEMT PENK PENK-AS1 PEPD PER1 PER2
PER3 PERM1 PERP PES1 PES1P1 PET100 PET117 PEX1 PEX10 PEX11A PEX11B PEX11G PEX12 PEX13 PEX14 PEX16 PEX19 PEX2 PEX26 PEX3 PEX39 PEX5 PEX5L PEX5L-AS2 PEX6
PEX7 PFAS PFDN1 PFDN1P2 PFDN2 PFDN4 PFDN5 PFDN6 PFKFB2 PFKFB3 PFKFB3-AS1 PFKFB4 PFKL PFKM PFKP PFKP-DT PFN1 PFN2 PFN3 PFN4 PGA3 PGA5 PGAM1 PGAM1P11 PGAM1P13
PGAM1P5 PGAM2 PGAM4 PGAM5 PGAP1 PGAP2 PGAP3 PGAP4 PGAP6 PGBD1 PGBD2 PGBD3P1 PGBD4 PGBD5 PGC PGCKA1 PGD PGDP1 PGF PGGHG PGGT1B PGK1 PGK2 PGLS PGLS-DT
PGLYRP1 PGLYRP2 PGLYRP3 PGLYRP4 PGM1 PGM2 PGM2L1 PGM3 PGM5P2 PGM5P3-AS1 PGP PGPEP1 PGPEP1L PGR PGRMC1 PGRMC2 PGS1 PHACTR1 PHACTR2 PHACTR2-AS1 PHACTR3 PHACTR3-AS1 PHACTR4 PHAF1 PHAX
PHB1 PHB1P17 PHB1P9 PHB2 PHC1 PHC2 PHC3 PHETA1 PHETA2 PHEX PHF1 PHF10 PHF11 PHF12 PHF13 PHF14 PHF19 PHF2 PHF20 PHF20L1 PHF21A PHF21B PHF23 PHF24 PHF3
PHF5A PHF5AP4 PHF6 PHF7 PHF8 PHGDH PHGR1 PHIP PHKA1 PHKA1-AS1 PHKA2 PHKB PHKG1 PHKG2 PHLDA1 PHLDA1-AS1 PHLDA2 PHLDA3 PHLDB1 PHLDB2 PHLDB3 PHLPP1 PHLPP2 PHOSPHO1 PHOSPHO2
PHOX2A PHOX2B PHOX2B-AS1 PHPT1 PHRF1 PHTF1 PHTF2 PHYH PHYHD1 PHYHIP PHYHIPL PHYKPL PI15 PI16 PI3 PI4K2A PI4K2B PI4KA PI4KAP1 PI4KAP2 PI4KB PIANP PIAS1 PIAS2 PIAS3
PIAS4 PIBF1 PICALM PICART1 PICK1 PICSAR PIDD1 PIERCE1 PIERCE2 PIEZO1 PIEZO2 PIF1 PIGA PIGB PIGBOS1 PIGC PIGF PIGG PIGH PIGK PIGL PIGM PIGN PIGO PIGO-AS1
PIGP PIGPP4 PIGQ PIGR PIGS PIGT PIGU PIGUP1 PIGV PIGW PIGX PIGZ PIH1D1 PIH1D2 PIK3AP1 PIK3C2A PIK3C2B PIK3C2G PIK3C3 PIK3CA PIK3CA-DT PIK3CB PIK3CD PIK3CD-AS1 PIK3CD-AS2
PIK3CDP1 PIK3CG PIK3IP1 PIK3R1 PIK3R2 PIK3R3 PIK3R4 PIK3R5 PIK3R5-DT PIK3R6 PIKFYVE PILRA PILRB PIM1 PIM2 PIM3 PIMREG PIN1 PIN1-DT PIN1P1 PIN4 PINK1 PINLYP PINX1 PIP
PIP4K2A PIP4K2B PIP4K2C PIP4P1 PIP4P2 PIP5K1A PIP5K1B PIP5K1C PIP5KL1 PIPOX PIPSL PIR PIRAT1 PISD PITHD1 PITPNA PITPNA-AS1 PITPNB PITPNC1 PITPNM1 PITPNM2 PITPNM2-AS1 PITPNM3 PITRM1 PITRM1-AS1
PITX1 PITX1-AS1 PITX2 PITX3 PIWIL2 PIWIL3 PIWIL4 PIWIL4-AS1 PJA1 PJA2 PJVK PKD1 PKD1-AS1 PKD1L1 PKD1L1-AS1 PKD1L2 PKD1P6 PKD2 PKD2L1 PKD2L2 PKDCC PKHD1L1 PKIA PKIA-AS1 PKIB
PKIG PKLR PKM PKMP3 PKMYT1 PKN1 PKN2 PKN3 PKNOX1 PKNOX2 PKNOX2-DT PKP1 PKP2 PKP3 PKP4 PKP4-AS1 PLA1A PLA2G10JP PLA2G10P1 PLA2G12A PLA2G12B PLA2G15 PLA2G1B PLA2G2A PLA2G2C
PLA2G2D PLA2G2E PLA2G3 PLA2G4A PLA2G4B PLA2G4C PLA2G4C-AS1 PLA2G4D PLA2G4E PLA2G4E-AS1 PLA2G4F PLA2G6 PLA2G7 PLA2R1 PLAA PLAAT1 PLAAT3 PLAAT5 PLAC8 PLAC9 PLAC9P1 PLAG1 PLAGL1 PLAGL2 PLAT
PLAU PLAUR PLB1 PLBD1 PLBD1-AS1 PLBD2 PLCB2 PLCB3 PLCB4 PLCD1 PLCD3 PLCD4 PLCE1-AS1 PLCE1-AS2 PLCG1 PLCG1-AS1 PLCH1 PLCL1 PLCL2 PLCXD1 PLCXD2 PLCXD3 PLCZ1 PLD1 PLD2
PLD3 PLD4 PLD5 PLD6 PLEC PLEK PLEK2 PLEKHA1 PLEKHA2 PLEKHA3 PLEKHA4 PLEKHA5 PLEKHA6 PLEKHA7 PLEKHA8 PLEKHA8P1 PLEKHB1 PLEKHB2 PLEKHB2P1 PLEKHD1 PLEKHF1 PLEKHF2 PLEKHG1 PLEKHG2 PLEKHG3
PLEKHG4 PLEKHG4B PLEKHG5 PLEKHG6 PLEKHG7 PLEKHH1 PLEKHH2 PLEKHH3 PLEKHJ1 PLEKHM1 PLEKHM1P1 PLEKHM2 PLEKHM3 PLEKHN1 PLEKHO1 PLEKHO2 PLG PLGRKT PLIN2 PLIN3 PLIN4 PLIN5 PLK1 PLK2 PLK3
PLK4 PLK5 PLLP PLOD1 PLOD2 PLOD3 PLP2 PLPBP PLPP1 PLPP2 PLPP3 PLPP4 PLPP5 PLPP6 PLPP7 PLPPR1 PLPPR2 PLPPR3 PLPPR5 PLPPR5-AS1 PLRG1 PLS1 PLS3 PLSCR1 PLSCR2
PLSCR3 PLSCR4 PLTP PLVAP PLXDC1 PLXDC2 PLXNA1 PLXNA2 PLXNA3 PLXNA4 PLXNB1 PLXNB2 PLXNB3 PLXNC1 PLXNC1-AS1 PLXND1 PM20D1 PM20D2 PMAIP1 PMCH PMEL PMEPA1 PMF1 PMF1-BGLAP PMFBP1
PML PMM1 PMP22 PMPCA PMPCB PMS1 PMS2 PMS2CL PMS2P3 PMS2P4 PMS2P7 PMVK PNCK PNISR PNKD PNKP PNLDC1 PNLIPRP1 PNLIPRP2 PNLIPRP3 PNMA1 PNMA2 PNMA8A PNMA8B PNMA8C
PNMT PNN PNN-AS1 PNO1 PNOC PNP PNPLA1 PNPLA2 PNPLA3 PNPLA4 PNPLA5 PNPLA6 PNPLA7 PNPLA8 PNPO PNPT1 PNRC1 PNRC1-DT PNRC2 POC1A POC1B-GALNT4 POC5 PODN PODNL1 PODXL
PODXL2 POF1B POFUT1 POFUT2 POFUT3 POFUT4 POGK POGLUT1 POGLUT2 POGLUT3 POGZ POLA1 POLA2 POLB POLD1 POLD2 POLD3 POLD4 POLDIP2 POLDIP3 POLE POLE2 POLE3 POLE4 POLE4P1
POLG POLG-DT POLG2 POLH POLI POLK POLL POLM POLN POLQ POLR1A POLR1B POLR1C POLR1E POLR1F POLR1G POLR1H POLR1HASP POLR2B POLR2C POLR2D POLR2E POLR2F POLR2F-AS1 POLR2G
POLR2H POLR2I POLR2J POLR2J2 POLR2J2-UPK3BL1 POLR2J3-UPK3BL2 POLR2J4 POLR2K POLR2L POLR2M POLR3A POLR3B POLR3C POLR3D POLR3DP1 POLR3E POLR3F POLR3G POLR3GL POLR3H POLR3K POLRMT POLRMTP1 POLRMTP2 POM121
POM121C POM121L13P POM121L2 POMC POMGNT1 POMGNT2 POMK POMP POMT1 POMT2 POMZP3 PON1 PON2 PON3 POP1 POP4 POP5 POP7 POPDC1 POPDC1-AS1 POPDC2 POPDC3 POR PORCN PORCN-DT
POSTN POT1 POTEA POU1F1 POU2AF1 POU2AF2 POU2AF3 POU2F1 POU2F2 POU2F3 POU2F3-AS1 POU3F1 POU3F2 POU4F1 POU5F1 POU5F1P4 POU5F1P6 POU6F1 POU6F2 POU6F2-AS1 PP12613 PP2D1 PPA1 PPA2 PPAN
PPAN-P2RY11 PPARA PPARD PPARG PPARGC1A PPARGC1B PPAT PPATP1 PPBP PPBPP1 PPBPP2 PPCDC PPCS PPDPF PPDPFL PPEF1 PPEF1-AS1 PPFIA1 PPFIA2 PPFIA2-AS2 PPFIA3 PPFIA4 PPFIBP1 PPFIBP2 PPHLN1
PPIA PPIAP10 PPIAP17 PPIAP27 PPIAP30 PPIAP32 PPIAP37 PPIAP46 PPIAP51 PPIAP56 PPIAP65 PPIAP67 PPIAP68 PPIAP76 PPIAP91 PPIB PPIC PPID PPIE PPIF PPIG PPIH PPIL1 PPIL2 PPIL3
PPIL4 PPIL6 PPIP5K2 PPM1A PPM1B PPM1D PPM1E PPM1F PPM1G PPM1H PPM1J PPM1K PPM1K-DT PPM1L PPM1M PPM1N PPME1 PPOX PPP1CA PPP1CB PPP1CC PPP1R10 PPP1R11 PPP1R12A PPP1R12A-AS1
PPP1R12B PPP1R12C PPP1R13B PPP1R13B-DT PPP1R13L PPP1R14A PPP1R14B PPP1R14B-AS1 PPP1R15A PPP1R15B PPP1R16A PPP1R16B PPP1R17 PPP1R18 PPP1R1A PPP1R1AP1 PPP1R1B PPP1R1C PPP1R2 PPP1R21 PPP1R26 PPP1R26-AS1 PPP1R26P1 PPP1R27 PPP1R2B
PPP1R35 PPP1R35-AS1 PPP1R36 PPP1R37 PPP1R3B PPP1R3B-AS1 PPP1R3C PPP1R3D PPP1R3E PPP1R3F PPP1R3G PPP1R42 PPP1R7 PPP1R8 PPP1R9A PPP1R9B PPP2CA PPP2CB PPP2R1A PPP2R1B PPP2R2A PPP2R2B PPP2R2C PPP2R2D PPP2R3A
PPP2R3B PPP2R3C PPP2R5A PPP2R5B PPP2R5C PPP2R5CP PPP2R5D PPP2R5E PPP3CA PPP3CA-DT PPP3CB PPP3CB-AS1 PPP3CC PPP3R1 PPP4C PPP4R1 PPP4R2 PPP4R3A PPP4R3B PPP4R3B-DT PPP4R4 PPP5C PPP5D1P PPP6C PPP6R1
PPP6R2 PPP6R3 PPRC1 PPT1 PPT2 PPT2-EGFL8 PPTC7 PPWD1 PPY PQBP1 PRAC1 PRAC2 PRADC1 PRADX PRAF2 PRAG1 PRAM1 PRAME PRAME-AS PRAMEF12 PRAMEF17 PRAMEF31P PRAMENP PRANCR PRAP1
PRB1 PRB2 PRB4 PRC1 PRCC PRCD PRCP PRCPP1 PRDM1 PRDM10 PRDM10-DT PRDM11 PRDM12 PRDM14 PRDM15 PRDM16 PRDM16-DT PRDM2 PRDM4 PRDM5 PRDM6 PRDM6-AS1 PRDM8 PRDM8-AS1 PRDM9
PRDX1 PRDX2 PRDX3 PRDX3P3 PRDX4 PRDX5 PRDX6 PRDX6-AS1 PREB PRECSIT PRELID1 PRELID1P1 PRELID2 PRELID3A PRELID3B PRELID3BP11 PRELID3BP5 PRELP PREP PREP-AS1 PREPL PREX1 PREX2 PRF1 PRG2
PRH1 PRH1-PRR4 PRICKLE1 PRICKLE2 PRICKLE2-AS1 PRICKLE2-AS3 PRICKLE2-DT PRICKLE3 PRICKLE4 PRIM1 PRIM2 PRIMA1 PRIMPOL PRKAA1 PRKAB1 PRKAB1-AS1 PRKAB2 PRKACA PRKACB PRKAG1 PRKAG2 PRKAG2-AS2 PRKAR1A PRKAR1AP1 PRKAR1B
PRKAR2A PRKAR2A-AS1 PRKAR2B PRKCA PRKCB PRKCD PRKCE PRKCG PRKCH PRKCH-AS1 PRKCI PRKCQ PRKCQ-AS1 PRKCSH PRKCZ PRKCZ-DT PRKD1 PRKD2 PRKD3 PRKD3-DT PRKDC PRKG1 PRKG1-AS1 PRKG2 PRKN
PRKRA PRKRIP1 PRKX PRKY PRLHR PRLR PRM1 PRMT1 PRMT2 PRMT2IP PRMT3 PRMT5 PRMT5-DT PRMT6 PRMT7 PRMT8 PRMT9 PRND PRNP PRNT PRO1804 PROB1 PROC PROCA1 PROCR
PRODH2 PRODHLP PROK1 PROK2 PROKR1 PROM1 PROM2 PROP1 PRORP PRORSD1P PROS1 PROSER1 PROSER2 PROSER2-AS1 PROSER3 PROX1 PROX1-AS1 PROX2 PRP4K PRPF18 PRPF19 PRPF19P1 PRPF3 PRPF31 PRPF38A
PRPF38AP2 PRPF38B PRPF39 PRPF39-DT PRPF4 PRPF40A PRPF40B PRPF6 PRPF8 PRPH PRPH2 PRPS1 PRPS1L1 PRPS2 PRPSAP1 PRPSAP2 PRR11 PRR11P1 PRR12 PRR13 PRR14 PRR14L PRR15 PRR16 PRR18
PRR19 PRR20A PRR20C PRR20G PRR23A PRR25 PRR27 PRR29 PRR29-AS1 PRR3 PRR30 PRR36 PRR4 PRR5 PRR5-ARHGAP8 PRR5L PRR7 PRR9 PRRC1 PRRC2A PRRC2B PRRC2C PRRG2 PRRG3 PRRG4
PRRT1 PRRT2 PRRT3 PRRT3-AS1 PRRT4 PRRX1 PRSS1 PRSS12 PRSS16 PRSS2 PRSS21 PRSS22 PRSS23 PRSS27 PRSS3 PRSS30P PRSS33 PRSS35 PRSS36 PRSS37 PRSS38 PRSS3P3 PRSS3P4 PRSS41 PRSS42P
PRSS46P PRSS47P PRSS48 PRSS51 PRSS53 PRSS56 PRSS57 PRSS59P PRSS8 PRTFDC1 PRTG PRTN3 PRUNE1 PRUNE2 PRX PRXL2A PRXL2B PRXL2C PSAP PSAPL1 PSAT1 PSAT1P3 PSCA PSD PSD2-AS1
PSD3 PSD4 PSEN1 PSEN2 PSENEN PSG6 PSIP1 PSKH1 PSKH2 PSMA1 PSMA2 PSMA2P3 PSMA3 PSMA3-AS1 PSMA4 PSMA5 PSMA5P1 PSMA6 PSMA6P3 PSMA7 PSMA8 PSMB1 PSMB10 PSMB2 PSMB3
PSMB3P1 PSMB3P2 PSMB4 PSMB5 PSMB6 PSMB7 PSMB8 PSMB8-AS1 PSMB9 PSMC1 PSMC1P1 PSMC1P8 PSMC2 PSMC2P1 PSMC3 PSMC3IP PSMC4 PSMC5 PSMC6 PSMD1 PSMD10 PSMD11 PSMD12 PSMD12P1 PSMD13
PSMD14 PSMD14-DT PSMD2 PSMD3 PSMD4 PSMD5 PSMD6 PSMD7 PSMD7-DT PSMD8 PSMD9 PSME1 PSME2 PSME2P1 PSME2P2 PSME2P3 PSME2P5 PSME3 PSME3IP1 PSME4 PSMF1 PSMG1 PSMG2 PSMG3 PSMG3-AS1
PSMG4 PSORS1C1 PSPC1 PSPH PSPN PSRC1 PSTK PSTPIP1 PSTPIP2 PTAFR PTAR1 PTBP1 PTBP2 PTBP3 PTCD1 PTCD2 PTCD2P2 PTCD3 PTCH1 PTCH2 PTCHD1 PTCHD4 PTCRA PTCSC2 PTDSS1
PTDSS2 PTEN PTENP1 PTENP1-AS PTER PTF1A PTGDR PTGDR2 PTGDS PTGER1 PTGER2 PTGER3 PTGER4 PTGES PTGES2 PTGES2-DT PTGES3 PTGES3L PTGES3L-AARSD1 PTGES3P5 PTGFR PTGFRN PTGIR PTGIS PTGR1
PTGR2 PTGR3 PTGS1 PTGS2 PTH1R PTH2R PTHLH PTK2 PTK2B PTK6 PTK7 PTMA PTMAP5 PTMS PTOV1 PTOV1-AS1 PTP4A1 PTP4A1P3 PTP4A2 PTP4A3 PTPA PTPDC1 PTPMT1 PTPN1 PTPN11
PTPN12 PTPN13 PTPN14 PTPN18 PTPN2 PTPN20 PTPN21 PTPN22 PTPN23 PTPN23-DT PTPN3 PTPN4 PTPN5 PTPN6 PTPN7 PTPN9 PTPRA PTPRB PTPRC PTPRC-AS1 PTPRCAP PTPRD PTPRD-AS1 PTPRD-DT PTPRE
PTPRF PTPRG PTPRG-AS1 PTPRH PTPRJ PTPRK PTPRM PTPRN PTPRN2 PTPRO PTPRQ PTPRR PTPRS PTPRU PTPRZ1 PTRH1 PTRH2 PTRHD1 PTS PTTG1 PTTG1IP PTTG1IP2 PTTG1P2 PTX3 PTX4
PUDP PUF60 PUM1 PUM2 PUM3 PURA PURB PURG PURPL PUS1 PUS10 PUS3 PUS7 PUS7L PUSL1 PVALB PVALEF PVR PVRIG PVT1 PWP1 PWP2 PWWP2A PWWP2B PWWP3A
PXDC1 PXDN PXDNL PXK PXMP2 PXMP4 PXN PXN-AS1 PXT1 PXYLP1 PYCARD PYCARD-AS1 PYCR1 PYCR2 PYCR3 PYDC1 PYGB PYGL PYGM PYGO1 PYGO2 PYHIN1 PYM1 PYROXD1 PYROXD2
PYURF PYY2 PZP QARS1 QDPR QKI QNG1 QPCT QPCTL QPRT QRFP QRFPR QRICH1 QRICH2 QRSL1 QRSL1P1 QRSL1P3 QSER1 QSOX1 QTGAL QTMAN QTMAN-AS1 QTRT1 QTRT2 R3HCC1
R3HCC1L R3HDM1 R3HDM2 R3HDM2-DT R3HDM2P1 R3HDM4 R3HDML-AS1 RAB10 RAB11A RAB11AP1 RAB11B RAB11B-AS1 RAB11FIP1 RAB11FIP2 RAB11FIP3 RAB11FIP4 RAB11FIP5 RAB12 RAB13 RAB14 RAB15 RAB17 RAB18 RAB19 RAB1A
RAB1B RAB20 RAB21 RAB22A RAB23 RAB24 RAB25 RAB26 RAB27A RAB27B RAB28 RAB29 RAB2A RAB2B RAB30 RAB30-DT RAB31 RAB32 RAB33A RAB33B RAB33B-AS1 RAB34 RAB35 RAB35-AS1 RAB36
RAB37 RAB38 RAB39A RAB39B RAB3A RAB3C RAB3D RAB3GAP1 RAB3GAP2 RAB3IL1 RAB3IP RAB3IP-DT RAB40A RAB40B RAB40C RAB42 RAB43 RAB44 RAB4A RAB4A-AS1 RAB4B RAB5A RAB5B RAB5C RAB5IF
RAB6A RAB6B RAB6C-AS1 RAB6D RAB7A RAB7B RAB8A RAB8B RAB9A RABAC1 RABEP1 RABEP2 RABEPK RABGAP1 RABGAP1L RABGAP1L-AS1 RABGAP1L-DT RABGEF1 RABGEF1P1 RABGGTA RABGGTB RABIF RABL2A RABL2B RABL3
RABL6 RAC1 RAC1P7 RAC2 RAC3 RACGAP1 RACK1 RAD1 RAD17 RAD18 RAD21 RAD21-AS1 RAD21L1 RAD23A RAD23B RAD23BP1 RAD50 RAD51 RAD51-AS1 RAD51AP1 RAD51AP2 RAD51B RAD51C RAD51D RAD52
RAD54B RAD54L RAD54L2 RAD9A RAD9B RADIL RADX RAE1 RAET1E RAET1E-AS1 RAET1G RAET1K RAET1L RAET1M RAF1 RAF1P1 RAG1 RAG2 RAI1 RAI1-AS1 RAI14 RALA RALB RALBP1 RALGAPA1
RALGAPA1P1 RALGAPA2 RALGAPB RALGDS RALGPS1 RALGPS2 RALY RALYL RAMAC RAMACL RAMP1 RAMP2 RAMP2-AS1 RAMP3 RAN RANBP1 RANBP10 RANBP17 RANBP2 RANBP3 RANBP3-DT RANBP3L RANBP6 RANBP9 RANGAP1
RANGRF RAP1A RAP1B RAP1GAP RAP1GAP2 RAP1GAP2-AS1 RAP1GDS1 RAP2A RAP2B RAP2C RAP2C-AS1 RAP2CP1 RAPGEF1 RAPGEF2 RAPGEF3 RAPGEF4 RAPGEF4-AS1 RAPGEF5 RAPGEF6 RAPGEFL1 RAPH1 RAPSN RARA RARB RARG
RARRES1 RARS1 RARS2 RASA1 RASA2 RASA2-IT1 RASA3 RASA4 RASAL1 RASAL2 RASAL2-AS1 RASAL3 RASD1 RASD2 RASGEF1A RASGEF1B RASGEF1C RASGRF1 RASGRF1-AS1 RASGRF2 RASGRP1 RASGRP2 RASGRP3 RASGRP4 RASIP1
RASL10A RASL10B RASL11A RASL11B RASL12 RASSF1 RASSF1-AS1 RASSF10 RASSF2 RASSF3 RASSF3-AS1 RASSF4 RASSF5 RASSF6 RASSF7 RASSF8 RASSF8-AS1 RAVER1 RAVER2 RAX RB1 RB1-DT RB1CC1 RBAK RBAK-RBAKDN
RBAKDN RBBP4 RBBP5 RBBP6 RBBP7 RBBP8 RBBP8-AS1 RBBP8NL RBBP9 RBCK1 RBFA RBFADN RBFOX1 RBFOX2 RBFOX3 RBIS RBKS RBL1 RBL2 RBM10 RBM11 RBM12 RBM12B RBM12B-DT RBM14
RBM14-RBM4 RBM15 RBM15-AS1 RBM15B RBM17 RBM18 RBM19 RBM20 RBM22 RBM22P4 RBM22P7 RBM23 RBM24 RBM25 RBM26 RBM26-AS1 RBM27 RBM27-POU4F3 RBM28 RBM3 RBM33 RBM33-DT RBM34 RBM38 RBM39
RBM4 RBM41 RBM42 RBM43 RBM45 RBM46 RBM46-AS1 RBM47 RBM47-AS1 RBM48 RBM4B RBM5 RBM6 RBM7 RBM8A RBMS1 RBMS2 RBMS3 RBMS3-AS1 RBMS3-AS2 RBMS3-AS3 RBMX RBMX2 RBMX2P1 RBMXL1
RBMXL2 RBMY2FP RBMY2KP RBMY2MP RBP1 RBP2 RBP3 RBP4 RBP5 RBP7 RBPJ RBPJL RBPMS RBPMS-AS1 RBPMS2 RBSN RBX1 RC3H1 RC3H1-DT RC3H2 RCAN1 RCAN2 RCAN3 RCBTB1 RCBTB2
RCC1 RCC1L RCC2 RCC2-AS1 RCC2P4 RCCD1 RCE1 RCHY1 RCL1 RCN1 RCN2 RCN3 RCOR1 RCOR2 RCOR3 RCSD1 RCVRN RD3 RDH10 RDH10-AS1 RDH11 RDH12 RDH13 RDH14 RDH16
RDH5 RDH8 RDM1 RDM1P5 RDUR RDX RDXP1 REC114 REC8 RECK RECQL RECQL4 RECQL5 REDIC1 REELD1 REEP1 REEP2 REEP3 REEP4 REEP5 REEP6 REG3A REG3G REG4 REL
REL-DT RELA RELB RELCH RELL1 RELL2 RELN RELT REM1 REN RENBP REP15 REPIN1 REPS1 REPS2 RER1 RERE RERG RERGL RESF1 RESP18 REST RET RETN RETNLB
RETREG1 RETREG1-AS1 RETREG2 RETREG3 RETSAT REV1 REV3L REX1BD REXO1 REXO2 REXO4 REXO5 RF02164 RFC1 RFC2 RFC3 RFC4 RFC5 RFESD RFFL RFK RFKP2 RFKP3 RFKP6 RFNG
RFPL1 RFPL2 RFPL3 RFPL4AP1 RFPL4AP5 RFPL4B RFT1 RFTN1 RFWD3 RFX1 RFX2 RFX2-AS1 RFX3 RFX4 RFX5 RFX5-AS1 RFX6 RFX7 RFX8 RFXANK RFXAP RGCC RGL1 RGL2 RGL3
RGL4 RGMA RGMB RGMB-AS1 RGP1 RGPD8 RGR RGS1 RGS10 RGS11 RGS12 RGS13 RGS14 RGS16 RGS17 RGS18 RGS19 RGS2 RGS20 RGS22 RGS3 RGS4 RGS5 RGS5-AS1 RGS6
RGS7 RGS7BP RGS8 RGS9 RGS9BP RGSL1 RHAG RHBDD1 RHBDD2 RHBDD3 RHBDF1 RHBDF1P1 RHBDF2 RHBDL1 RHBDL3 RHBG RHCE RHCG RHD RHEB RHEBL1 RHEX RHNO1 RHOA RHOB
RHOBTB1 RHOBTB2 RHOBTB2-AS1 RHOBTB3 RHOC RHOF RHOG RHOH RHOJ RHOQ RHOT1 RHOT1P1 RHOT2 RHOU RHOV RHOXF1-AS1 RHOXF1P2 RHPN1 RHPN1-AS1 RHPN2 RIBC1 RIBC2 RIC1 RIC3 RIC3-DT
RIC8A RIC8B RICTOR RIDA RIDAP1 RIDAP2 RIF1 RIGI RIIAD1 RILP RILPL1 RILPL2 RIMKLA RIMKLB RIMOC1 RIMS1 RIMS2 RIMS3 RIN1 RIN2 RIN3 RING1 RINL RINT1 RIOK1
RIOK2 RIOK3 RIOX1 RIOX2 RIPK1 RIPK2 RIPK3 RIPK4 RIPOR1 RIPOR2 RIPOR3 RIPOR3-AS1 RIPPLY1 RIPPLY2 RIPPLY3 RIT1 RITA1 RLBP1 RLF RLIG1 RLIM RLIMP1 RLIMP3 RLN1 RLN2
RLN3 RMC1 RMDN1 RMDN2 RMDN3 RMI1 RMI2 RMND1 RMND5A RMND5B RMP24 RMP24P1 RMP64 RMRP RMST RN7SK RN7SKP1 RN7SKP10 RN7SKP103 RN7SKP107 RN7SKP11 RN7SKP111 RN7SKP112 RN7SKP114 RN7SKP115
RN7SKP117 RN7SKP118 RN7SKP119 RN7SKP121 RN7SKP122 RN7SKP123 RN7SKP125 RN7SKP128 RN7SKP130 RN7SKP132 RN7SKP134 RN7SKP14 RN7SKP140 RN7SKP145 RN7SKP147 RN7SKP15 RN7SKP151 RN7SKP152 RN7SKP16 RN7SKP160 RN7SKP161 RN7SKP168 RN7SKP17 RN7SKP175 RN7SKP177
RN7SKP179 RN7SKP186 RN7SKP187 RN7SKP190 RN7SKP192 RN7SKP194 RN7SKP195 RN7SKP197 RN7SKP2 RN7SKP204 RN7SKP207 RN7SKP210 RN7SKP212 RN7SKP213 RN7SKP220 RN7SKP226 RN7SKP23 RN7SKP232 RN7SKP235 RN7SKP239 RN7SKP241 RN7SKP247 RN7SKP248 RN7SKP250 RN7SKP253
RN7SKP256 RN7SKP260 RN7SKP261 RN7SKP266 RN7SKP27 RN7SKP270 RN7SKP272 RN7SKP273 RN7SKP275 RN7SKP276 RN7SKP279 RN7SKP283 RN7SKP284 RN7SKP289 RN7SKP29 RN7SKP295 RN7SKP34 RN7SKP37 RN7SKP38 RN7SKP39 RN7SKP4 RN7SKP42 RN7SKP44 RN7SKP50 RN7SKP52
RN7SKP54 RN7SKP56 RN7SKP64 RN7SKP67 RN7SKP68 RN7SKP7 RN7SKP76 RN7SKP8 RN7SKP80 RN7SKP83 RN7SKP91 RN7SKP92 RN7SKP94 RN7SKP96 RN7SKP98 RN7SKP99 RN7SL1 RN7SL104P RN7SL108P RN7SL11P RN7SL121P RN7SL125P RN7SL126P RN7SL127P RN7SL130P
RN7SL138P RN7SL141P RN7SL144P RN7SL147P RN7SL150P RN7SL152P RN7SL156P RN7SL159P RN7SL160P RN7SL162P RN7SL163P RN7SL164P RN7SL165P RN7SL167P RN7SL169P RN7SL172P RN7SL174P RN7SL176P RN7SL177P RN7SL180P RN7SL182P RN7SL186P RN7SL187P RN7SL197P RN7SL198P
RN7SL2 RN7SL200P RN7SL208P RN7SL223P RN7SL229P RN7SL22P RN7SL230P RN7SL233P RN7SL236P RN7SL237P RN7SL239P RN7SL241P RN7SL244P RN7SL248P RN7SL250P RN7SL254P RN7SL258P RN7SL260P RN7SL26P RN7SL273P RN7SL275P RN7SL279P RN7SL284P RN7SL288P RN7SL28P
RN7SL296P RN7SL3 RN7SL301P RN7SL302P RN7SL303P RN7SL304P RN7SL306P RN7SL30P RN7SL314P RN7SL323P RN7SL328P RN7SL32P RN7SL332P RN7SL333P RN7SL340P RN7SL342P RN7SL344P RN7SL346P RN7SL34P RN7SL351P RN7SL352P RN7SL353P RN7SL356P RN7SL357P RN7SL359P
RN7SL35P RN7SL364P RN7SL366P RN7SL368P RN7SL36P RN7SL370P RN7SL371P RN7SL382P RN7SL385P RN7SL38P RN7SL393P RN7SL394P RN7SL395P RN7SL397P RN7SL39P RN7SL401P RN7SL413P RN7SL418P RN7SL420P RN7SL424P RN7SL426P RN7SL429P RN7SL431P RN7SL432P RN7SL434P
RN7SL440P RN7SL442P RN7SL443P RN7SL444P RN7SL445P RN7SL446P RN7SL448P RN7SL452P RN7SL454P RN7SL455P RN7SL459P RN7SL45P RN7SL461P RN7SL470P RN7SL471P RN7SL472P RN7SL473P RN7SL474P RN7SL475P RN7SL477P RN7SL478P RN7SL479P RN7SL47P RN7SL481P RN7SL482P
RN7SL484P RN7SL487P RN7SL488P RN7SL48P RN7SL491P RN7SL492P RN7SL493P RN7SL494P RN7SL496P RN7SL498P RN7SL499P RN7SL49P RN7SL4P RN7SL502P RN7SL503P RN7SL505P RN7SL507P RN7SL509P RN7SL510P RN7SL516P RN7SL518P RN7SL519P RN7SL521P RN7SL525P RN7SL531P
RN7SL535P RN7SL542P RN7SL543P RN7SL551P RN7SL554P RN7SL555P RN7SL556P RN7SL557P RN7SL561P RN7SL564P RN7SL567P RN7SL570P RN7SL575P RN7SL577P RN7SL585P RN7SL587P RN7SL589P RN7SL58P RN7SL594P RN7SL597P RN7SL600P RN7SL602P RN7SL606P RN7SL612P RN7SL615P
RN7SL624P RN7SL629P RN7SL62P RN7SL630P RN7SL633P RN7SL635P RN7SL636P RN7SL63P RN7SL645P RN7SL646P RN7SL652P RN7SL657P RN7SL65P RN7SL664P RN7SL665P RN7SL668P RN7SL670P RN7SL672P RN7SL678P RN7SL67P RN7SL680P RN7SL685P RN7SL688P RN7SL68P RN7SL692P
RN7SL697P RN7SL698P RN7SL703P RN7SL704P RN7SL705P RN7SL708P RN7SL709P RN7SL718P RN7SL720P RN7SL726P RN7SL72P RN7SL733P RN7SL735P RN7SL736P RN7SL737P RN7SL738P RN7SL740P RN7SL741P RN7SL743P RN7SL745P RN7SL749P RN7SL750P RN7SL752P RN7SL756P RN7SL757P
RN7SL75P RN7SL760P RN7SL766P RN7SL76P RN7SL771P RN7SL774P RN7SL778P RN7SL784P RN7SL791P RN7SL793P RN7SL794P RN7SL795P RN7SL798P RN7SL79P RN7SL800P RN7SL806P RN7SL812P RN7SL813P RN7SL814P RN7SL815P RN7SL817P RN7SL81P RN7SL820P RN7SL822P RN7SL824P
RN7SL832P RN7SL833P RN7SL836P RN7SL838P RN7SL843P RN7SL851P RN7SL863P RN7SL865P RN7SL868P RN7SL88P RN7SL89P RN7SL96P RN7SL97P RNA5-8SP2 RNA5-8SP4 RNA5S11 RNA5S12 RNA5S17 RNA5SP104 RNA5SP109 RNA5SP111 RNA5SP112 RNA5SP114 RNA5SP120 RNA5SP122
RNA5SP124 RNA5SP125 RNA5SP127 RNA5SP130 RNA5SP131 RNA5SP136 RNA5SP140 RNA5SP141 RNA5SP144 RNA5SP146 RNA5SP149 RNA5SP152 RNA5SP155 RNA5SP158 RNA5SP160 RNA5SP163 RNA5SP174 RNA5SP175 RNA5SP177 RNA5SP179 RNA5SP18 RNA5SP180 RNA5SP182 RNA5SP185 RNA5SP19
RNA5SP190 RNA5SP194 RNA5SP195 RNA5SP20 RNA5SP202 RNA5SP203 RNA5SP204 RNA5SP206 RNA5SP207 RNA5SP209 RNA5SP21 RNA5SP210 RNA5SP211 RNA5SP212 RNA5SP213 RNA5SP217 RNA5SP22 RNA5SP221 RNA5SP223 RNA5SP230 RNA5SP232 RNA5SP233 RNA5SP234 RNA5SP236 RNA5SP237
RNA5SP239 RNA5SP240 RNA5SP241 RNA5SP242 RNA5SP243 RNA5SP244 RNA5SP245 RNA5SP246 RNA5SP248 RNA5SP249 RNA5SP25 RNA5SP250 RNA5SP256 RNA5SP260 RNA5SP263 RNA5SP265 RNA5SP269 RNA5SP27 RNA5SP270 RNA5SP273 RNA5SP278 RNA5SP28 RNA5SP280 RNA5SP283 RNA5SP286
RNA5SP288 RNA5SP292 RNA5SP293 RNA5SP296 RNA5SP298 RNA5SP299 RNA5SP30 RNA5SP303 RNA5SP304 RNA5SP308 RNA5SP309 RNA5SP319 RNA5SP323 RNA5SP324 RNA5SP328 RNA5SP33 RNA5SP330 RNA5SP332 RNA5SP334 RNA5SP335 RNA5SP347 RNA5SP349 RNA5SP351 RNA5SP353 RNA5SP356
RNA5SP359 RNA5SP362 RNA5SP363 RNA5SP367 RNA5SP368 RNA5SP373 RNA5SP377 RNA5SP378 RNA5SP379 RNA5SP384 RNA5SP385 RNA5SP390 RNA5SP392 RNA5SP395 RNA5SP40 RNA5SP406 RNA5SP407 RNA5SP41 RNA5SP410 RNA5SP411 RNA5SP412 RNA5SP413 RNA5SP425 RNA5SP431 RNA5SP436
RNA5SP439 RNA5SP44 RNA5SP440 RNA5SP448 RNA5SP45 RNA5SP450 RNA5SP452 RNA5SP456 RNA5SP457 RNA5SP458 RNA5SP459 RNA5SP46 RNA5SP462 RNA5SP465 RNA5SP467 RNA5SP47 RNA5SP470 RNA5SP471 RNA5SP472 RNA5SP474 RNA5SP476 RNA5SP478 RNA5SP481 RNA5SP484 RNA5SP490
RNA5SP491 RNA5SP492 RNA5SP493 RNA5SP495 RNA5SP496 RNA5SP498 RNA5SP499 RNA5SP501 RNA5SP51 RNA5SP511 RNA5SP512 RNA5SP518 RNA5SP519 RNA5SP524 RNA5SP527 RNA5SP528 RNA5SP530 RNA5SP531 RNA5SP532 RNA5SP535 RNA5SP55 RNA5SP60 RNA5SP65 RNA5SP68 RNA5SP71
RNA5SP72 RNA5SP74 RNA5SP76 RNA5SP77 RNA5SP78 RNA5SP82 RNA5SP85 RNA5SP88 RNA5SP89 RNA5SP90 RNA5SP92 RNA5SP93 RNA5SP95 RNA5SP96 RNA5SP97 RNASE1 RNASE10 RNASE11 RNASE11-AS1 RNASE12 RNASE2 RNASE4 RNASE6 RNASE7 RNASE9
RNASEH1 RNASEH1-DT RNASEH2A RNASEH2B RNASEH2C RNASEK RNASEK-C17orf49 RNASEL RNASET2 RND1 RND2 RND3 RNF10 RNF103 RNF103-CHMP3 RNF11 RNF111 RNF112 RNF113A RNF113B RNF114 RNF115 RNF121 RNF122 RNF123
RNF125 RNF126 RNF126P1 RNF13 RNF130 RNF135 RNF138 RNF138P2 RNF139 RNF139-DT RNF14 RNF141 RNF144A RNF144B RNF145 RNF146 RNF149 RNF14P2 RNF14P3 RNF14P4 RNF150 RNF152 RNF157 RNF157-AS1 RNF166
RNF167 RNF168 RNF169 RNF17 RNF170 RNF175 RNF181 RNF182 RNF183 RNF185 RNF186-AS1 RNF187 RNF19A RNF19B RNF2 RNF20 RNF207 RNF208 RNF212 RNF212B RNF213 RNF213-AS1 RNF214 RNF215 RNF216
RNF216-IT1 RNF216P1 RNF217 RNF217-AS1 RNF220 RNF222 RNF225 RNF227 RNF24 RNF25 RNF26 RNF31 RNF32 RNF32-DT RNF34 RNF38 RNF39 RNF4 RNF40 RNF41 RNF43 RNF44 RNF5 RNF6 RNF7
RNF8 RNFT1 RNFT1-DT RNFT2 RNGTT RNGTTP1 RNH1 RNLS RNMT RNPC3 RNPC3-DT RNPC3P1 RNPEP RNPEPL1 RNPS1 RNU1-1 RNU1-101P RNU1-108P RNU1-109P RNU1-114P RNU1-119P RNU1-123P RNU1-132P RNU1-141P RNU1-142P
RNU1-148P RNU1-151P RNU1-155P RNU1-15P RNU1-16P RNU1-19P RNU1-2 RNU1-20P RNU1-22P RNU1-23P RNU1-32P RNU1-36P RNU1-38P RNU1-46P RNU1-55P RNU1-58P RNU1-5P RNU1-64P RNU1-67P RNU1-6P RNU1-72P RNU1-77P RNU1-7P RNU1-80P RNU1-84P
RNU1-8P RNU1-94P RNU105C RNU11 RNU11-2P RNU11-5P RNU11-6P RNU12 RNU2-11P RNU2-12P RNU2-15P RNU2-17P RNU2-19P RNU2-2 RNU2-21P RNU2-27P RNU2-29P RNU2-31P RNU2-32P RNU2-34P RNU2-37P RNU2-43P RNU2-45P RNU2-46P RNU2-50P
RNU2-51P RNU2-52P RNU2-56P RNU2-5P RNU2-63P RNU2-64P RNU2-66P RNU2-6P RNU2-7P RNU4-1 RNU4-10P RNU4-15P RNU4-18P RNU4-2 RNU4-21P RNU4-22P RNU4-23P RNU4-25P RNU4-26P RNU4-27P RNU4-29P RNU4-34P RNU4-39P RNU4-40P RNU4-41P
RNU4-42P RNU4-48P RNU4-50P RNU4-54P RNU4-59P RNU4-60P RNU4-61P RNU4-62P RNU4-63P RNU4-64P RNU4-65P RNU4-67P RNU4-68P RNU4-71P RNU4-72P RNU4-75P RNU4-82P RNU4-84P RNU4-86P RNU4-90P RNU4-92P RNU4-9P RNU4ATAC RNU4ATAC10P RNU4ATAC14P
RNU4ATAC16P RNU4ATAC4P RNU4ATAC5P RNU4ATAC7P RNU5A-1 RNU5A-3P RNU5A-7P RNU5A-8P RNU5B-1 RNU5D-1 RNU5D-2P RNU5E-1 RNU5E-10P RNU5E-4P RNU5E-6P RNU5F-1 RNU5F-2P RNU5F-3P RNU5F-7P RNU5F-8P RNU6-1 RNU6-1000P RNU6-1004P RNU6-1006P RNU6-1007P
RNU6-1008P RNU6-1009P RNU6-100P RNU6-1013P RNU6-1016P RNU6-1018P RNU6-101P RNU6-1020P RNU6-1024P RNU6-1025P RNU6-1029P RNU6-1031P RNU6-1034P RNU6-1038P RNU6-1039P RNU6-103P RNU6-1042P RNU6-1043P RNU6-1045P RNU6-1046P RNU6-1047P RNU6-1050P RNU6-1051P RNU6-1055P RNU6-1059P
RNU6-105P RNU6-1060P RNU6-1065P RNU6-1069P RNU6-106P RNU6-1075P RNU6-1078P RNU6-1079P RNU6-107P RNU6-1081P RNU6-1090P RNU6-1095P RNU6-1096P RNU6-1099P RNU6-10P RNU6-1101P RNU6-1105P RNU6-1107P RNU6-110P RNU6-1111P RNU6-1115P RNU6-1116P RNU6-1119P RNU6-1122P RNU6-1123P
RNU6-1126P RNU6-1127P RNU6-1128P RNU6-1129P RNU6-112P RNU6-1131P RNU6-1134P RNU6-1135P RNU6-1137P RNU6-1141P RNU6-1144P RNU6-1145P RNU6-1146P RNU6-1148P RNU6-1149P RNU6-1150P RNU6-1152P RNU6-1157P RNU6-1158P RNU6-1160P RNU6-1162P RNU6-1163P RNU6-1167P RNU6-116P RNU6-1170P
RNU6-1174P RNU6-1175P RNU6-1176P RNU6-1177P RNU6-1178P RNU6-1180P RNU6-1186P RNU6-1187P RNU6-1188P RNU6-118P RNU6-1190P RNU6-1203P RNU6-1204P RNU6-1205P RNU6-1209P RNU6-120P RNU6-1211P RNU6-1212P RNU6-1214P RNU6-1216P RNU6-1219P RNU6-1220P RNU6-1222P RNU6-1223P RNU6-1226P
RNU6-1227P RNU6-1228P RNU6-122P RNU6-1232P RNU6-1236P RNU6-1237P RNU6-1238P RNU6-1242P RNU6-1244P RNU6-1248P RNU6-1256P RNU6-1258P RNU6-125P RNU6-1262P RNU6-1264P RNU6-1266P RNU6-1267P RNU6-126P RNU6-1271P RNU6-1272P RNU6-1276P RNU6-1277P RNU6-1280P RNU6-1283P RNU6-1286P
RNU6-128P RNU6-1291P RNU6-1294P RNU6-1297P RNU6-1299P RNU6-12P RNU6-1300P RNU6-1304P RNU6-1306P RNU6-1309P RNU6-1311P RNU6-1313P RNU6-1327P RNU6-1328P RNU6-1329P RNU6-132P RNU6-1332P RNU6-1333P RNU6-1336P RNU6-133P RNU6-135P RNU6-137P RNU6-141P RNU6-143P RNU6-144P
RNU6-148P RNU6-150P RNU6-151P RNU6-155P RNU6-158P RNU6-160P RNU6-161P RNU6-163P RNU6-166P RNU6-168P RNU6-169P RNU6-172P RNU6-174P RNU6-178P RNU6-179P RNU6-182P RNU6-190P RNU6-194P RNU6-195P RNU6-198P RNU6-199P RNU6-2 RNU6-204P RNU6-213P RNU6-218P
RNU6-21P RNU6-223P RNU6-224P RNU6-229P RNU6-230P RNU6-232P RNU6-235P RNU6-238P RNU6-23P RNU6-240P RNU6-243P RNU6-24P RNU6-253P RNU6-254P RNU6-25P RNU6-260P RNU6-262P RNU6-263P RNU6-268P RNU6-269P RNU6-26P RNU6-270P RNU6-272P RNU6-274P RNU6-277P
RNU6-283P RNU6-287P RNU6-288P RNU6-291P RNU6-293P RNU6-298P RNU6-29P RNU6-304P RNU6-307P RNU6-308P RNU6-310P RNU6-312P RNU6-314P RNU6-316P RNU6-318P RNU6-319P RNU6-323P RNU6-325P RNU6-327P RNU6-32P RNU6-335P RNU6-337P RNU6-338P RNU6-346P RNU6-351P
RNU6-363P RNU6-369P RNU6-370P RNU6-375P RNU6-379P RNU6-380P RNU6-384P RNU6-386P RNU6-387P RNU6-395P RNU6-396P RNU6-406P RNU6-409P RNU6-40P RNU6-410P RNU6-411P RNU6-412P RNU6-415P RNU6-416P RNU6-418P RNU6-425P RNU6-426P RNU6-430P RNU6-431P RNU6-432P
RNU6-433P RNU6-436P RNU6-437P RNU6-438P RNU6-43P RNU6-446P RNU6-449P RNU6-450P RNU6-451P RNU6-456P RNU6-460P RNU6-466P RNU6-469P RNU6-471P RNU6-475P RNU6-476P RNU6-481P RNU6-482P RNU6-485P RNU6-487P RNU6-491P RNU6-494P RNU6-495P RNU6-499P RNU6-500P
RNU6-502P RNU6-503P RNU6-509P RNU6-513P RNU6-518P RNU6-520P RNU6-522P RNU6-523P RNU6-526P RNU6-529P RNU6-535P RNU6-539P RNU6-53P RNU6-541P RNU6-542P RNU6-547P RNU6-559P RNU6-55P RNU6-560P RNU6-563P RNU6-564P RNU6-566P RNU6-573P RNU6-574P RNU6-579P
RNU6-57P RNU6-582P RNU6-584P RNU6-596P RNU6-604P RNU6-605P RNU6-606P RNU6-607P RNU6-608P RNU6-611P RNU6-613P RNU6-617P RNU6-620P RNU6-625P RNU6-626P RNU6-633P RNU6-639P RNU6-642P RNU6-643P RNU6-64P RNU6-650P RNU6-652P RNU6-656P RNU6-658P RNU6-665P
RNU6-670P RNU6-672P RNU6-673P RNU6-677P RNU6-678P RNU6-680P RNU6-681P RNU6-682P RNU6-685P RNU6-687P RNU6-689P RNU6-693P RNU6-696P RNU6-7 RNU6-700P RNU6-704P RNU6-70P RNU6-711P RNU6-715P RNU6-71P RNU6-720P RNU6-722P RNU6-723P RNU6-724P RNU6-726P
RNU6-728P RNU6-729P RNU6-733P RNU6-73P RNU6-744P RNU6-745P RNU6-750P RNU6-752P RNU6-753P RNU6-756P RNU6-757P RNU6-758P RNU6-759P RNU6-761P RNU6-765P RNU6-771P RNU6-772P RNU6-774P RNU6-777P RNU6-778P RNU6-780P RNU6-782P RNU6-786P RNU6-789P RNU6-78P
RNU6-790P RNU6-792P RNU6-797P RNU6-799P RNU6-8 RNU6-800P RNU6-805P RNU6-809P RNU6-810P RNU6-813P RNU6-819P RNU6-821P RNU6-824P RNU6-826P RNU6-835P RNU6-836P RNU6-83P RNU6-842P RNU6-844P RNU6-84P RNU6-850P RNU6-855P RNU6-856P RNU6-858P RNU6-859P

Factor: GATA2 (GATA binding protein 2)
